spectrin-associated cytoskeleton (GO:0014731)
Mus musculus, miEAA, GO Annotations indirect mature

microRNAs (24):
mmu-miR-466o-3p mmu-miR-568 mmu-miR-466m-3p mmu-miR-425-5p mmu-miR-15a-5p mmu-miR-466i-3p mmu-miR-758-3p mmu-miR-340-5p mmu-miR-9-5p mmu-miR-1264-3p mmu-miR-24-3p mmu-miR-669f-3p mmu-miR-741-3p mmu-miR-136-5p mmu-miR-362-5p mmu-miR-362-3p mmu-miR-181a-5p mmu-miR-466f-3p mmu-miR-335-3p mmu-miR-467f mmu-miR-145a-5p mmu-miR-223-3p mmu-miR-297a-5p mmu-miR-329-3p
